Organism: Homo sapiens
Source: miEAA, miRTarBase mature

microRNAs (18):
hsa-miR-6867-5p, hsa-miR-1323, hsa-miR-345-5p, hsa-miR-574-5p, hsa-miR-6818-5p, hsa-miR-595, hsa-miR-2277-3p, hsa-miR-5011-5p, hsa-miR-6083, hsa-miR-371b-5p, hsa-miR-190a-3p, hsa-miR-888-5p, hsa-miR-616-5p, hsa-miR-6513-3p, hsa-miR-3120-3p, hsa-miR-8070, hsa-miR-548o-3p, hsa-miR-373-5p

microRNA set: CHST2
